Organism: Homo sapiens
Source: Harmonizome dataset Kinase Library Tyrosine Kinome Atlas
Set type: kinase
Association: substrate-kinase associations from high-thorughput and low-thoroughput phosphoproteomics data
Measurement: protein expression by mass spectrometry

Genes (100):
PM20D2, LRBA, KCTD12, ARHGEF40, SEC14L2, SEC14L3, TLK1, ALOX5, MCC, TLK2, EIF1B, EIF1, CEP170B, CNOT9, MUC16, DLG3, SH2D1B, PPP2CA, KCNN1, THEMIS2, DLG2, SYNCRIP, MELK, GCSAML, RABL6,
TRIOBP, TRPC6, KTN1, LSM14B, KMT5A, USP31, SLC12A5, SLC7A6, NDUFB7, SLITRK6, CBFB, ARHGAP30, RALGPS2, PSMB4, RCN2, WWP2, CEP43, TIGIT, IRS4, PADI2, MND1, UMPS, NDUFB10, FCHO1, NIPSNAP1,
NAALADL2, LURAP1L, PPBP, CKAP4, ZNF598, GTF2E1, NDUFS6, PJA2, FAM107B, LAX1, EPM2AIP1, PDS5B, MCEMP1, CENPE, MYL12B, NKD2, IPO9, IL7R, PLXDC2, HCST, PDCD5, PRRC2B, FHIT, LST1, SIPA1L1,
SH2D4A, THRB, SLC39A3, N4BP3, FDFT1, GAB3, PELP1, GRAMD4, NAXE, TCF25, MAT2A, SH2D3C, FKBP5, CLDN1, DPF2, FLRT1, ELFN2, NCBP2, PTPRA, RAC1, ABCF1, EIF3I, DNAJC2, IPO8, MAGED2

Gene set: FGFR2
fibroblast growth factor receptor 2. The protein encoded by this gene is a member of the fibroblast growth factor receptor family, where amino acid sequence is highly conserved between members and throughout evolution. FGFR family members differ from one another in their ligand affinities and tissue distribution. A full-length representative protein consists of an extracellular region, composed of three immunoglobulin-like domains, a single hydrophobic membrane-spanning segment and a cytoplasmic tyrosine kinase domain. The extracellular portion of the protein interacts with fibroblast growth factors, setting in motion a cascade of downstream signals, ultimately influencing mitogenesis and differentiation. This particular family member is a high-affinity receptor for acidic, basic and/or keratinocyte growth factor, depending on the isoform. Mutations in this gene are associated with Crouzon syndrome, Pfeiffer syndrome, Craniosynostosis, Apert syndrome, Jackson-Weiss syndrome, Beare-Stevenson cutis gyrata syndrome, Saethre-Chotzen syndrome, and syndromic craniosynostosis. Multiple alternatively spliced transcript variants encoding different isoforms have been noted for this gene. [provided by RefSeq, Jan 2009] (NCBI Entrez Gene Database, 2263)
